GO term: pteridine-containing compound metabolic process
Species: Rattus norvegicus
Database: Gene Ontology annotations
Description: The chemical reactions and pathways involving any compound containing pteridine (pyrazino(2,3-dipyrimidine)), e.g. pteroic acid, xanthopterin and folic acid.
Identifier: GO:0042558
Synonyms: pteridine and derivative metabolic process; pteridine and derivative metabolism; pteridine-containing compound metabolism
Parent terms: is a metabolic process
Child terms with annotated genes: folic acid-containing compound metabolic process (25); pteridine metabolic process (1); pteridine-containing compound biosynthetic process (23); pteridine-containing compound catabolic process (4); tetrahydrobiopterin metabolic process (7); dihydrobiopterin metabolic process (1)
Aspect: biological process
Evidence codes: IEA electronic annotation

Genes annotated directly (3):
- Gch1 (GTP cyclohydrolase 1): involved in, IEA
- Qdpr (quinoid dihydropteridine reductase): involved in, IEA
- Mtr (5-methyltetrahydrofolate-homocysteine methyltransferase): involved in, IEA

Further genes annotated to more specific terms (27):
Mthfd2, Shmt2, Aldh1l2, Mthfd1, Mthfd1l, Dmgdh, Sardh, Folh1, Slc46a1, Aldh1l1, Mthfd2l, Pts, Pcbd1, Atic, Dhfr, Fpgs, Ggh, Aasdhppt, Mthfr, Mthfd1-ps1, Mthfs, Abcc1, Tyms, Folr1, Mtrr,
Shmt1, Spr
